bronchus development
Homo sapiens, Gene Ontology annotations

The biological process whose specific outcome is the progression of a bronchus from an initial condition to its mature state. This process begins with the formation of the bronchus and ends with the mature structure. The bronchus is the portion of the airway that connects to the lungs.

Identifier: GO:0060433
Parent terms: is a respiratory tube development; part of respiratory system development
Child terms with annotated genes: lobar bronchus development (1)
Aspect: biological process
Evidence codes: IDA direct assay

Genes annotated directly (1):
- BMP4 (bone morphogenetic protein 4): acts upstream of or within, IDA PMID:8674409

Further genes annotated to more specific terms (1):
- WNT7B (Wnt family member 7B)
